microRNA set: spermidine acetylation (GO:0032918)
Species: Homo sapiens
Database: miEAA, GO Annotations indirect mature

microRNAs (10):
hsa-miR-335-5p hsa-miR-652-3p hsa-miR-744-5p hsa-miR-107 hsa-miR-186-5p hsa-miR-1244 hsa-miR-551b-5p hsa-miR-100-5p hsa-miR-4477a hsa-miR-455-3p
